P-type magnesium transporter activity
Xenopus tropicalis, Gene Ontology annotations

Enables the transfer of a solute or solutes from one side of a membrane to the other according to the reaction: ATP + H2O + Mg2+(out) = ADP + phosphate + Mg2+(in).

Identifier: GO:0015444
Synonyms: magnesium importing ATPase activity
Parent terms: is a magnesium ion transmembrane transporter activity; is a P-type ion transporter activity; is a ATPase-coupled monoatomic cation transmembrane transporter activity
Aspect: molecular function
Evidence codes: IBA biological aspect of ancestor

Genes annotated directly (1):
- tmem94 (transmembrane protein 94): enables, IBA
